Organism: Gallus gallus
Source: Gene Ontology annotations
Aspect: biological process
Evidence codes: IBA biological aspect of ancestor; IEA electronic annotation

Genes annotated directly (3):
- TPPP2: involved in, IBA
- TPPP3: involved in, IBA
- TTBK1 (tau tubulin kinase 1): involved in, IEA

Further genes annotated to more specific terms (42):
- LMOD1 (leiomodin 1)
- FAM179B (family with sequence similarity 179 member B)
- CRACD (capping protein inhibiting regulator of actin dynamics)
- CLIP1 (CAP-Gly domain containing linker protein 1)
- BAG4 (BAG cochaperone 4)
- BAIAP2L2 (BAI1 associated protein 2 like 2)
- CARMIL1 (capping protein regulator and myosin 1 linker 1)
- BAIAP2L1 (BAI1 associated protein 2 like 1)
- FCHSD1 (FCH and double SH3 domains 1)
- CDC42EP3 (CDC42 effector protein 3)
- LOC100859468 (SLAIN motif-containing protein-like)
- CDC42EP2 (CDC42 effector protein 2)
- DRG1 (developmentally regulated GTP binding protein 1)
- AKAP9 (A-kinase anchoring protein 9)
- CDK5RAP2 (CDK5 regulatory subunit associated protein 2)
- ARF6 (ADP ribosylation factor 6)
- CDC42EP4 (CDC42 effector protein 4)
- FES (FES proto-oncogene, tyrosine kinase)
- LMOD2 (leiomodin 2)
- CTTN (cortactin)
- NCK1 (NCK adaptor protein 1)
- PTK2B (protein tyrosine kinase 2 beta)
- VASP (vasodilator-stimulated phosphoprotein)
- GIT1 (G protein-coupled receptor kinase interacting ArfGAP 1)
- SLAIN1 (SLAIN motif family member 1)
- AMBRA1 (autophagy and beclin 1 regulator 1)
- NAV3 (neuron navigator 3)
- CDC42EP1 (CDC42 effector protein 1)
- MAPRE1 (microtubule associated protein RP/EB family member 1)
- PRKCE (protein kinase C epsilon)
- NCKAP1L (NCK associated protein 1 like)
- FCHSD2 (FCH and double SH3 domains 2)
- SLAIN2 (SLAIN motif family member 2)
- TENM1 (teneurin transmembrane protein 1)
- FER (fer (fps/fes related) tyrosine kinase)
- PFN2 (profilin 2)
- PAK1 (p21 (RAC1) activated kinase 1)
- C15orf62 (C15orf62 homolog)
- RLTPR (RGD motif, leucine rich repeats, tropomodulin domain and proline-rich containing)
- NUMA1 (nuclear mitotic apparatus protein 1)
- BAIAP2 (BAI1 associated protein 2)
- NCKAP1 (NCK associated protein 1)

GO term: positive regulation of protein polymerization
Any process that activates or increases the frequency, rate or extent of the process of creating protein polymers.
Identifier: GO:0032273
Synonyms: up regulation of protein polymerization; up-regulation of protein polymerization; upregulation of protein polymerization
Parent terms: is a positive regulation of protein-containing complex assembly; is a regulation of protein polymerization
Regulates: positively regulates protein polymerization
Child terms with annotated genes: positive regulation of actin filament polymerization (27); positive regulation of microtubule polymerization (14); positive regulation of free ubiquitin chain polymerization (1)
